phosphogluconate dehydrogenase (decarboxylating) activity
Xenopus tropicalis, Gene Ontology annotations

Catalysis of the reaction: 6-phospho-D-gluconate + NADP+ = D-ribulose 5-phosphate + CO2 + NADPH + H+.

Identifier: GO:0004616
Parent terms: is a oxidoreductase activity, acting on the CH-OH group of donors, NAD or NADP as acceptor
Aspect: molecular function
Evidence codes: IEA electronic annotation

Genes annotated directly (1):
- pgd (phosphogluconate dehydrogenase): enables, IEA
